Organism: Homo sapiens
Source: Enrichr library WikiPathway 2023 Human
Set type: genes taking part in a curated pathway
Resource: https://www.wikipathways.org/

Genes (9):
- CHUK (component of inhibitor of nuclear factor kappa B kinase complex)
- IKBKB (inhibitor of nuclear factor kappa B kinase subunit beta)
- IKBKG (inhibitor of nuclear factor kappa B kinase regulatory subunit gamma)
- IL6 (interleukin 6)
- MUC1 (mucin 1, cell surface associated)
- NFKB1 (nuclear factor kappa B subunit 1)
- NFKBIA (NFKB inhibitor alpha)
- RELA (RELA proto-oncogene, NF-kB subunit)
- TNF (tumor necrosis factor)

Gene set: Altered Glycosylation Of MUC1 In Tumor Microenvironment WP4480
